Blue cone monochromacy
Homo sapiens, Human Phenotype Ontology gene annotations

A form of monochromacy in which vision is derived from the remaining preserved blue (S) cones and rod photoreceptors.

Identifier: HP:0007939
Synonyms: Blue cone monochromatism; Incomplete achromatopsia; S-cone monochromacy
Parent terms: is a Cone monochromacy

Genes with this phenotype in their diseases (2):
- OPN1LW (opsin 1, long wave sensitive): Blue cone monochromatism (ORPHA:16, very frequent); blue cone monochromacy (OMIM:303700)
- OPN1MW (opsin 1, medium wave sensitive): Blue cone monochromatism (ORPHA:16, very frequent); blue cone monochromacy (OMIM:303700)
